Organism: Homo sapiens
Source: Harmonizome dataset DisGeNET Gene-Disease Associations
Set type: disease
Association: gene-disease associations curated from genetic association studies
Measurement: genetic association by data aggregation from genome-wide association and other genetic association studies

Genes (95):
ARID1B, ARL6, ARVCF, ATRX, B3GLCT, BAZ1B, BCOR, CD68, CEP120, CEP55, CHD7, CLIP2, COMT, DACT1, DCHS1, DHCR7, DYNC2H1, DYNC2I1, DYNC2I2, EBF1, ELN, FANCI, FAT4, FGF10, FGF7,
FGFR2, FRAS1, FREM2, GATA3, GEMIN4, GLI3, GP1BB, GRIP1, GTF2I, GTF2IRD1, HAAO, HIRA, HMGA2, HNF1B, HSPA9, IFT80, INTU, JAG1, JMJD1C, KAT6B, KIF14, KMT2A, KYNU, LEMD3, LIMK1,
LRP4, MBTPS2, MCM5, MLXIPL, MUC1, NAA10, NCAPG2, NFIA, NOTCH2, PAX2, PBX1, PDE6D, PIEZO2, PRMT7, PTCH1, PUF60, RAD21, RARB, REN, RFC2, RFWD3, RMND1, ROBO2, RREB1, SALL1,
SALL4, SEC24C, SEMA3E, SKIC2, SKIC3, SOX8, SOX9, STRA6, TBL2, TBX1, TBX18, TBX3, TRRAP, TXNL4A, UFD1, WDR19, WDR35, WNT4, XRCC4, ZPR1

Gene list: Congenital Hypoplasia Of Kidney
Link: https://www.disgenet.org/browser/0/1/0/C0266295
